# ABC-type oligopeptide transporter activity

Organism: Schizosaccharomyces pombe
Source: Gene Ontology annotations
Aspect: molecular function
Evidence codes: IMP mutant phenotype; ISO sequence orthology

Catalysis of the reaction: ATP + H2O + oligopeptide(out) = ADP + phosphate + oligopeptide(in).

Genes annotated directly (2):
- mam1 (M-factor transmembrane transporter Mam1): enables, IMP (has input PR:000025001; part of peptide pheromone export by transmembrane transport) PMID:16288715; IMP (has input mfm2; occurs in H minus; part of peptide pheromone export by transmembrane transport) PMID:9236781; IMP (has input mfm1; occurs in H minus; part of peptide pheromone export by transmembrane transport) PMID:9236781; IMP (has input mfm3; occurs in H minus; part of peptide pheromone export by transmembrane transport) PMID:9236781
- mdl1 (peptide-transporting ATPase): enables, ISO

Identifier: GO:0015421
Synonyms: ABC-type oligopeptide transporter; ATP-dependent oligopeptide transmembrane transporter activity
Parent terms: is a oligopeptide transmembrane transporter activity; is a ABC-type transporter activity
